Organism: Homo sapiens
Source: miEAA, miRWalk GO mature

microRNAs (17):
hsa-miR-10a-5p, hsa-miR-1226-3p, hsa-miR-155-5p, hsa-miR-16-5p, hsa-miR-17-3p, hsa-miR-183-5p, hsa-miR-193b-3p, hsa-miR-26b-5p, hsa-miR-324-3p, hsa-miR-335-5p, hsa-miR-421, hsa-miR-425-3p, hsa-miR-542-5p, hsa-miR-548b-3p, hsa-miR-615-3p, hsa-miR-744-5p, hsa-miR-92a-3p

microRNA set: GO0010631 epithelial cell migration
